Organism: Homo sapiens
Source: miEAA, NPInter mature

microRNAs (73):
- hsa-miR-105-3p
- hsa-miR-1224-3p
- hsa-miR-1226-3p
- hsa-miR-1264
- hsa-miR-1292-5p
- hsa-miR-130a-3p
- hsa-miR-130b-3p
- hsa-miR-139-3p
- hsa-miR-149-3p
- hsa-miR-151a-3p
- hsa-miR-151b
- hsa-miR-152-3p
- hsa-miR-1825
- hsa-miR-193a-3p
- hsa-miR-193b-3p
- hsa-miR-24-1-5p
- hsa-miR-24-2-5p
- hsa-miR-25-3p
- hsa-miR-29a-5p
- hsa-miR-29b-2-5p
- hsa-miR-301a-3p
- hsa-miR-301b-3p
- hsa-miR-302a-3p
- hsa-miR-302b-3p
- hsa-miR-302c-3p
- hsa-miR-302d-3p
- hsa-miR-302e
- hsa-miR-3064-3p
- hsa-miR-30c-1-3p
- hsa-miR-3130-3p
- hsa-miR-3155a
- hsa-miR-3184-5p
- hsa-miR-3187-3p
- hsa-miR-3194-5p
- hsa-miR-32-3p
- hsa-miR-326
- hsa-miR-330-3p
- hsa-miR-33a-3p
- hsa-miR-363-3p
- hsa-miR-3666
- hsa-miR-367-3p
- hsa-miR-372-3p
- hsa-miR-373-3p
- hsa-miR-409-5p
- hsa-miR-423-3p
- hsa-miR-425-5p
- hsa-miR-4292
- hsa-miR-4295
- hsa-miR-454-3p
- hsa-miR-491-3p
- hsa-miR-494-3p
- hsa-miR-495-3p
- hsa-miR-509-3p
- hsa-miR-520a-3p
- hsa-miR-520a-5p
- hsa-miR-520b-3p
- hsa-miR-520c-3p
- hsa-miR-520d-3p
- hsa-miR-520d-5p
- hsa-miR-520e-3p
- hsa-miR-520f-3p
- hsa-miR-5688
- hsa-miR-582-3p
- hsa-miR-586
- hsa-miR-588
- hsa-miR-6504-3p
- hsa-miR-664a-3p
- hsa-miR-767-3p
- hsa-miR-892c-3p
- hsa-miR-9-3p
- hsa-miR-921
- hsa-miR-92a-1-5p
- hsa-miR-92b-3p

microRNA set: IRF1
